immunodeficiency 87
Danio rerio, Alliance of Genome Resources disease annotations

A primary immunodeficiency disease that is characterized by a wide phenotypic variation and severity and that has material basis in homozygous mutation in the DEF6 gene on chromosome 6p21. Affected individuals usually present in infancy or early childhood with increased susceptibility to infections, often Epstein-Barr virus, as well as with lymphadenopathy or autoimmune manifestations, predominantly hemolytic anemia.

Identifier: DOID:0061057
Synonyms: IMD87; immunodeficiency 87 and autoimmunity
Parent terms: is a autosomal recessive disease; is a T cell deficiency; is a autoimmune disease
Evidence codes: IEA electronic annotation

Associated genes (2):
- def6a (DEF6 guanine nucleotide exchange factor a): implicated via orthology, IEA based on DEF6 (Hsa)
- def6b (DEF6 guanine nucleotide exchange factor b): implicated via orthology, IEA based on DEF6 (Hsa)
